epithelial tube formation
Homo sapiens, Harmonizome dataset GO Biological Process Annotations 2025

The developmental process pertaining to the initial formation of an epithelial tube. (Gene Ontology, GO_0072175)

Link: http://amigo.geneontology.org/amigo/term/GO:0072175
Set type: biological process
Association: gene-biological process associations from curated gene annotations
Measurement: association by literature curation

Genes (7):
- BMP4 (bone morphogenetic protein 4)
- CEP290 (centrosomal protein 290)
- FGFR2 (fibroblast growth factor receptor 2)
- GATA3 (GATA binding protein 3)
- PAX2 (paired box 2)
- PODXL (podocalyxin like)
- SOX9 (SRY-box transcription factor 9)
